Organism: Homo sapiens
Source: Harmonizome dataset TISSUES Text-mining Tissue Protein Expression Evidence Scores
Set type: tissue
Association: protein-tissue associations from automated text-mining of biomedical literature
Measurement: association by text-mining

Genes (1480):
H1-6 SYCP3 SYCP1 SPO11 RAD51 MLH1 LDHC CCNA1 PGK2 PIWIL1 HSPA2 TNP1 DDX25 TNP2 DAZL MEIG1 H2AX STRA8 PRM1 IFT122 MLH3 SMC1B SMC3 DAZ1 DAZ2
SPAG4 DNTT SHBG CREM RBMXL2 CLDN11 MEI1 TESMIN STAG3 OCLN TEX101 INCENP MOV10L1 SPATA4 AR SYCP2 H4C3 H4C2 H4C1 H4C6 H4C5 H4C4 H4C12 H4C11 H4C9
H4C8 H4C15 H4C14 H4C13 H4C16 SMC6 MSH4 DDX4 FABP9 NASP GNRH1 GGNBP1 DMRT1 RFX2 H3-3B H3-3A CLGN ACR ESR2 TEX11 TERB1 H3-7 UBR2 SAGE1 CCNB3
TSPY1 FUT3 PRM2 FSIP2 UBE2H PDHA2 DKKL1 NEK2 PCNA MYBL1 SPATC1 DMRTB1 GTF2A1L UBE2B MAU2 GGN CDH2 HSPA4 TCFL5 DMC1 FSHR FANK1 AURKB SPEM1 ANLN
CRISP2 TSPY3 TSPY10 DDX47 MSH5 ODF1 RBMY1A1 SUN5 LRWD1 CTCFL BRDT HORMAD2 CIB3 TRIM27 DUSP13B ATM ALG11 TUBA1A RAD21 SPAG5 STK31 AKAP11 SPATA17 BAX RSPH1
H1-7 CCNB1 TF PRSS42P RFX4 DNMT3L H2AC20 H2AC18 H2AC19 POU5F1 IPO5 SMC5 INHA MAGEA4 TDRP HSD3B1 TMEM225 SPATA25 DDX19B TDRD5 PXT1 H1-1 POU5F1B HSF1 SPATA12
MTFR2 DAZAP1 MSH6 TJP1 RBM7 ALKBH4 MACROH2A1 SMCP GOLGA3 ODF2 UBE2A ESR1 CUL4B TGFB3 SLC25A18 GTF2A2 RUSC2 PBX4 TP53 MND1 KHDRBS1 SPATA33 MNS1 SUMO1 ZMYND15
GDPD4 CASP3 PLA2G2C MIR1244-1 CIMAP1A DYNC1LI2 TAF4 TDRKH AMH NAA10 HSFY1 HSFY2 ACTR3 ESCO2 AKAP3 SHCBP1L NME5 HSF2 MIF4GD TTC29 DSPP F11R TEKT3 DNMT3A GPER1
RFX1 KLHDC3 MAK GTF2A1 SLC2A14 KLHL8 CDC25A GOLGA6B GOLGA6A SPINK2 CBLL2 DHH RNF32-DT SPEF2 RACGAP1 TSKS DICER1 ADAM32 LYAR HMGB2 TBP RNF17 TOPBP1 GMCL1 EXO1
CDY1 PARG TAF5 SPATA6 PPP1R42 TSSK2 YES1 LYZL6 CDK2 ALKBH5 NR6A1 BNC1 CLU RPS6KA2 ZFY TAF1L ZBTB16 CDK18 SLC25A31 DDX6 LYZL1 HFM1 IFT74 SLC26A8 THOC7
ZFP42 MTA1 BPTF CADM1 GLB1 TCP10L2 PGK1 RNF32 ASB4 RBM44 SHKBP1 DNAH9 ASB17 CBX3 RAB13 ADAM20 REC8 TRAM1 GJA1 STK11IP SPATA22 TRIM38 GSTA2 GPX4 ATF7IP2
DUSP15 BRCA1 TDRD9 TSC22D3 PSMC3IP ARL4A SYCE2 FABP12 SDAD1 BAZ1A DNALI1 STON1 RALGPS2 PRSS50 ZSCAN12 TDRD12 RPS6KA3 MAEL CUL4A AMN ETV5 AURKC OSCP1 CERS3 GSTA3
ARID4B SMC2 GSTA4 DMRT3 ADGRA3 GSTA1 MCM9 HNRNPDL INSL6 TRIP13 PIAS2 CDK1 SUN1 SPAG6 PLK1 PARP1 SUMO2 SUN3 TDRD1 TESK1 UTP14A RNF4 NUP54 SOHLH1 TCP10L3
COX6B2 ATRN LYZL4 CTNNB1 CHRAC1 CCDC33 PARP2 USP9Y MSH3 NECTIN2 SCMH1 UBA1 SOHLH2 TEX12 LHCGR CENPE HSPB9 PRDM9 CPAP MTFR1 GPX5 GOPC PIWIL4 MTREX GFRA1
MRFAP1 WSB2 IGF1 BSG ACRV1 DBT B4GALT3 B4GALT2 SPATA18 LDHA BOK DNMT3B TXNDC8 PLK4 NANOS1 SH3GLB2 RAD54L2 SPACA1 PPP1R11 SLC2A8 RARA AQP8 TCEA2 WBP2NL SRY
PTCH2 CAPN11 SPACA3 YBX2 PHF5A GCNT2 BMP8B PPP2R5D TSPYL2 CT45A1 EIF4G1 B4GALT6 EPPIN CSTF2T EPS8 PEBP1 AQP7 GTPBP2 GAL3ST1 PAQR6 ZWILCH ADAD1 TAF1 STMN1 LIN52
FASLG AGO1 XRCC1 GTPBP1 PHTF1 CDC25C CALM2 CALM3 CDY1B CALM1 RAPGEF5 GJB3 CDKN2D KNL1 SOD2 PKD2L2 FIGNL1 CCNA2 SP3 CNTLN P3H4 COG7 MDC1 GPX1 SLC25A24
UBE2J1 TXLNGY SYCE1 ACTG1 PAIP1 CTSL SPIRE2 SF3B2 ACRBP CLDN3 PAFAH1B1 ATP6V0D1 H2AB1 ANK1 DMWD TAF10 GLCCI1 GPR19 TAF3 ZNF35 NLRP14 LMNB1 SUMO3 HNRNPC TSNAX
TGFB1 PARP4 ASF1B TEX15 ANAPC10 SMARCD2 EPB41L2 TSN RHOXF1 PCNT PDHA1 GDF9 ABCB8 THOC5 MRGBP KLHL2 NANOS3 GCNT4 RBP1 NANOS2 DEGS2 SPZ1 POLR3D MAGEA8 HSPD1
MSH2 LDHB SPAG1 INTS1 CMTM1 RHOXF2 DIDO1 ISYNA1 SPC24 CNTROB CHN1 CHML RANBP17 DHDDS BLM PHKA1 PRSS21 ACTB SERPINB11 NECTIN3 GDNF PRKN SLBP TAF6 IL31RA
CTTN SMARCA4 DNMT1 LANCL1 GAPDH LAMC3 CCNB1IP1 SLX4 PABPC1 TOP3A GGNBP2 TBPL1 EEA1 AFDN IL1A UBR1 MAN2A2 HYDIN SLC19A2 H1-2 ANKRD17 BMF COX7A2 RAD51AP1 HSPB8
DNAH8 CAT DPEP3 UCHL5 SKIC2 PENK PRPS2 TAF12 ARHGAP1 SDCCAG8 ANKRD26 SRC TSR2 OVOL1 FBXO43 MCF2L AGTPBP1 GCNT1 BICD2 YY2 RPS23 TMF1 COG5 GDPD5 LMNB2
TXNDC2 NIPBL SLC24A1 ACP3 CCT8 NGF SPIN1 PIWIL2 TAF7L YAF2 SLC10A6 BEGAIN RPS25 TAF7 PCSK4 FANCD2 LIG3 ELOVL2 PEX16 GPAT2 CREB1 PRPS1 BLTP1 MTBP LSM14A
SPAG16 NUP155 XPNPEP1 B4GALT1 KITLG MFF POTEF ADAM21 SGO2 CCNY H2AC14 H2AC7 H2AC12 UBE2N H2AJ EHD4 PRL MACROH2A2 ZNF165 PLCZ1 CRISP1 H2AC17 H2AZ2 H2AB2 VAC14
PSME4 H2AC11 DIABLO TDRD7 RNF139 TDRD6 TSSK6 H2AC8 H2AC4 SPAG9 LIG1 CDK12 CDK14 RAD54B PEX3 SPATA7 SLC39A5 MORN2 CENPF SBF1 THOC1 TRIM9 STARD6 FANCM SLC25A16
RPS10 U2AF1 FST CASZ1 PATZ1 ZAN ANXA5 CCDC62 ZFX FTMT RNF6 UBB IFT20 PRKDC PSMC3 ABCB9 CDC42 USP26 ZPBP PAIP2 TXN FSIP1 FMO5 CBX2 SLC2A12
CRAT MPZL2 NR2C2 HMGB3 MAGEA9B MAGEA9 PRPS1L1 DCP1A RBMXL1 CANX BMP8A RMDN3 CIZ1 FMO4 VCX SUV39H1 HSPA4L NEK1 CDK19 PUM1 UXT VCX2 TUSC3 BRCA2 YY1
BCL2 FMO2 PIAS1 PLK2 SPATA19 FOS RAI1 MYL12A ILF2 HDAC1 H2BC1 VCX3B CCNB2 ESPN ALB DUSP22 SPA17 ARID4A PMS1 ATE1 HELLS TEX14 PRC1 SMAD3 TUBA4A
SEMA6B CLDN12 BBOX1 DNAJB6 VCX3A SLC26A2 TENT2 ZW10 CREBBP RECQL5 UNG INCA1 PUM2 MNX1 CETN1 PACRG SSX2IP TSR1 SCARA5 MUS81 RBM5 MICAL2 DRC9 XPO1 RESP18
COPB2 CDK4 TACC2 UBE2S SPAM1 AHSA1 RASD1 CAPN6 AKAP1 SOX17 DDX1 CLDN5 CLINT1 CYTL1 MAGEB18 ADAM2 AVEN DOLK CASP9 ALPG GHRL HSP90AA1 PLAAT5 PRNT RBMX
BCL2L1 TGFBR1 NXF2B NXF2 CATSPER1 NR2C1 UIMC1 ATR ATRX CYP19A1 DDX3X FANCI NANOG CHD4 COPS5 HSD17B6 SELENBP1 KDM5B MLLT6 CSAG3 CSAG2 CAPN5 CCND2 LY6K PMS2
GRK4 RBSN FKBP8 BRD3 KIFC1 ARFRP1 PRLR RNASEH2A RPS8 PSMB9 DGCR8 FOXJ2 SLC7A2 JUN SLCO6A1 TARP ZP3 NECTIN1 SLC26A9 RYBP ARAF ALPL CTCF EP400 H1-9P
ALPP HK1 CCNK TRA2B ZYX PHF13 OGG1 CDC20 PPM1B CBY2 INSL4 FMO1 ING2 ST3GAL5 FBXO5 PTER PLG IRS2 TSGA10 PDE7B NRG1 HCRTR1 PRSS12 PPP1R10 TUBD1
DDX3Y G6PD NUCLEOLIN LRBA TACC1 ARPC3 CHURC1 RIOX2 SYPL1 SMC1A SPINT2 SEC63 FGF2 AKAP4 KIF2C KIFBP MYO6 PHC2 CHD3 INS RIMBP3 CATSPER4 XPO7 CCIN AKAP5
ZPBP2 APPBP2 ADCY10 VCL SNORA29 CATSPER2 PPP1CC ATP8B3 DPY19L2 PFN3 AGAP2 C11orf58 GLIPR1L1 CATSPER3 OAZ3 ST13 CEP135 H2BC26 H2BC18 H2BC9 H2BC5 ACTL7A HOOK1 H2BC7 H2BC4
ADCY2 CYLC2 ARSA CDC16 CEP55 CABYR GALNT10 SLC39A8 SPANXA1 SPANXA2 PAIP2B SLC39A14 KLHL10 RPL13A ESPL1 TPTE2 BASP1 KCNU1 ADAM5 LRP8 ATG4C SYT6 WFDC10A SORD KLC3
OAZ2 ACE ASGR2 PHB1 COCH SPATA16 ASGR1 ZP2 TEKT4 PRM3 RNF212 DNAJB13 EHD1 TRIM15 TRIM10 USP2 DPY19L3 IZUMO1 ZP4 SELENOS KATNAL1 SPACA4 TRIM26 TTLL10 MARCHF11
STRBP CDYL CYP51A1 HASPIN PKNOX2 TEKT1 SPANXD CDY2A CPLX1 RANBP1 DRC5 H1-0 DNM2 PPP1CA CABS1 ADCY3 TSSK1B PAPOLB TSSK3 CBX1 GAPDHS BRD2 LYPD4 TSACC ACTRT3
PCDHA3 CCDC39 UBE2D2 DBI SH3BP5 PATE4 TRIM66 PRSS45P CENPS RNF151 RBBP4 MEA1 SPESP1 PSMA8 CNOT7 SLC9C1 PRSS37 GPC3 HLA-F HCG4P11 CDYL2 FSCB ATP10D JAM3 STS
TPTE KDM4B PGR ALKBH1 GNL2 MARCHF10 HSPA9 NPAS4 PATE2 CST8 PGAM4 GLIPR1L2 TBCE PRND MMEL1 NRDC SPATA20 PALLD POP5 VDAC2 UBQLN1 IFI30 USP49 TBCEL BUB3
STYX RGS22 TPGS1 ADCYAP1 KRT83 UBXN8 KNCN CD46 CREB3L4 GLIPR2 LIPE GNL1 MYO5A RAB3A HERC4 CFAP91 CCND3 UBL4B RUNX1T1 KPNA6 ZFP37 TSPO CD9 KCNJ16 VAPA
CSNK2A2 WDR20 OR1D2 MTMR2 TES SOX5 OVGP1 AGPS ZP1 MYH10 APOL1 TRIM69 TESK2 RFPL4A ZNRF4 DDIAS BRS3 KSR2 TAC4 RPP30 GZMK COA8 CD300E HM13 CD52
PCBP3 NPR1 WIPF3 KIF3A HLA-DQA1 RGPD5 RGPD6 RXRB NMBR KRT9 TAGAP DCXR UBR7 ODAD2 MGAM MOSPD3 DCHS2 PLA2G1B RNF8 SEMG1 RNPEP CELSR3 GUCY2C PYGO2 MBD3L1
DPH3 IZUMO1R USP42 CSN1S1 MAP7 NME8 EPS15 PROX2 ATP10A SHC2 NUP98 NOX5 CAPZA3 CPEB2 KCNA7 DYRK4 ISLR NAPA EQTN PRPF19 NAA11 TTLL1 CDK16 RAB2A WRNIP1
ZGLP1 HSPB3 GCOM1 COPS2 BUB1 OR5AC2 XPNPEP3 RSPH6A CENPB WBP2 PRKAR2B GHSR ANKRD37 LIN9 PMP2 RHOD MBD3L2 RAE1 PHF8 OAZ1 OR1J2 SPMAP2 MTM1 CUL3 KIF3B
NUP62 TRO LEO1 C1QBP PSMA6 PDP2 ASTL GTF2B GLIPR1 CDK13 PPP1R7 PPP1R2 UTP3 PPP1R16A FGL1 SLC19A3 SUV39H2 AQP11 SMARCE1 UBL4A ADGRG2 ACP2 USP1 HUWE1 SERPINB6
TSG101 RSPH4A POMP UBE2K TRIP11 GSTZ1 FSHB TAC3 SSNA1 TOX TOP2B H3C13 H3C14 H3C15 JAM2 DMPK RAB2B CAGE1 SARNP PARP9 SDCBP GPD2 NDRG1 TSSK4 KLF1
FSCN1 DSC3 AP1M1 PFN4 DRC4 NRG3 SSRP1 PLCB1 MMP8 NTHL1 RXFP1 TROAP CENPA KDM4D GSN KALRN DCTN1 IPO4 CD79A VPS54 SOX3 ARHGAP20 PMCH ZNF77 CAMK4
CCT5 CHMP2A BCL2L10 XPNPEP2 CFC1 BUB1B NPM3 MAS1 OSBP OXCT2 PDHB HES4 TGIF2LX LAMC1 HSPB6 SUFU MED25 SMR3B DDAH1 ADAMTS10 GOLPH3 UAP1 LCMT2 PABPC4 KLF17
NUPR1 LIMK2 PHLDA1 MIF CHDH PAEP ELP1 KCNK5 IGF2R TOP1 FETUB CST4 HSPE1 CIRBP RAB11B LMBRD1 SPAG8 PIP HIP1 IREB2 APEX1 OPLAH STARD10 KRT6B SCN3A
ANXA1 ARL17B NBR2 HVCN1 CPSF3 KIF27 HSPA1B OSBP2 ALMS1 LIMK1 HEXD MAGI2 OR10A4 GNA13 CETN3 HBG1 KAT6B NT5E VEZT BYSL NME1-NME2 SAMD11 CD300LF MAP2K4 MYB
RLN2 SYNE3 AGL PRKACA STMN2 TALDO1 LPAR5 PTTG1 SLC16A7 ADH1A SGMS2 CPLX2 GSTM5 MYH9 THOP1 DACT1 MIRLET7E FMR1 CDSN DNAI1 CCNI AK1 MBOAT2 GNA12 NPC2
GOLGA2 PIKFYVE GNAT3 USP8 ADAMTS16 HSPB2 ZBTB48 RAPGEF4 MARVELD2 DPPA3 PRDX4 NAXE RAN KLK11 GRPR PPARGC1B NR5A2 TDP1 SCLY SEPTIN12 SRPK1 OSTF1 MAGEA3 MIRLET7D LMTK2
SSX1 PIAS3 CBS DHRS2 TRIP12 IDH3G PLB1 AASDHPPT CLCN3 ARL3 RBM23 ARHGEF1 CD55 UCK1 DLAT PLAAT3 UCKL1 MS4A1 HNRNPA3 BARD1 CSTF2 SYNJ2 DECR1 FEM1B LNX1
RXFP2 DNAJB1 IDH3A EIF4A3 HDAC2 PTMS MGST1 ANOS1 CLNS1A NME2 MAP1LC3A SAA2 HEMGN ITGA6 GATA4 RAB5A H1-5 RNF19A SPAG7 BLOC1S2 NEXN SEPTIN5 IDH3B STK4 CAPZB
H3C7 H3C8 H3C4 H3C12 H3C11 CADM4 H3C2 TPP2 AQP9 UCK2 GLRX3 MAN1A1 INPP5B PFN2 PROK1 CDK11A TLN2 HIP1R FADS1 HSD17B3 POLD1 PFN1 MAEA TTL PIP5K1A
RAB43 ARHGDIA PEG3 PFKFB4 CNR1 RAI14 LEMD3 RING1 ACOX2 SPAG11A PIM2 PGRMC2 SPINT1 NBR1 MAP3K11 H3C6 ACTG2 MIR15B EEF1A1P6 CLPX FRY SHMT1 MLPH MME PDHX
MARK4 SLC25A37 TACR3 EDC3 MAGEC1 VAMP4 CNGA1 PRP4K SPRR1B ACHE TGIF1 SLC22A20P FDFT1 KISS1 KRT6A DYRK1A H3C3 MLN H3C10 ABCA2 CFTR SNRPN TLK1 ISCU H3C1
KAT5 PIP5K1C ADCY4 CTNNA2 ATP8B1 GFER GSX2 DNAH5 SLC6A7 CEL KIF5C SPAG11B FN1 CLIP1 KISS1R PRSS3 GIT2 PREP AKR1B1 NOS3 PER1 DVL3 NOTCH1 ADCY7 GSR
CTNND1 FXR1 DSE NKD1 WIPF2

Gene list: spermatocyte
A cell giving rise to sperm cells; especially: a cell that is derived from a spermatogonium and ultimately gives rise to four haploid spermatids. (BRENDA Tissue and Enzyme Source Ontology, BTO_0001275)
